snare interactions in vesicular transport
Homo sapiens, Harmonizome dataset KEGG Pathways

Link: http://www.genome.jp/kegg/pathway/hsa/hsa04130.html
Set type: pathway
Association: protein-pathway associations from curated pathways
Measurement: association by literature curation

Genes (35):
- BET1L (Bet1 golgi vesicular membrane trafficking protein like)
- BNIP1 (BCL2 interacting protein 1)
- VAMP7 (vesicle associated membrane protein 7)
- YKT6 (YKT6 vesicular SNARE protein)
- VAMP4 (vesicle associated membrane protein 4)
- STX8 (syntaxin 8)
- USE1 (unconventional SNARE in the ER 1)
- VAMP5 (vesicle associated membrane protein 5)
- STX2 (syntaxin 2)
- VAMP8 (vesicle associated membrane protein 8)
- STX12 (syntaxin 12)
- STX7 (syntaxin 7)
- STX6 (syntaxin 6)
- STX17 (syntaxin 17)
- STX11 (syntaxin 11)
- VTI1B (vesicle transport through interaction with t-SNAREs 1B)
- VAMP3 (vesicle associated membrane protein 3)
- STX4 (syntaxin 4)
- BET1 (Bet1 golgi vesicular membrane trafficking protein)
- STX10 (syntaxin 10)
- VAMP2 (vesicle associated membrane protein 2)
- VTI1A (vesicle transport through interaction with t-SNAREs 1A)
- STX19 (syntaxin 19)
- VAMP1 (vesicle associated membrane protein 1)
- STX5 (syntaxin 5)
- SEC22B (SEC22 homolog B, vesicle trafficking protein)
- SNAP25 (synaptosome associated protein 25)
- STX16 (syntaxin 16)
- STX18 (syntaxin 18)
- STX3 (syntaxin 3)
- GOSR1 (golgi SNAP receptor complex member 1)
- SNAP29 (synaptosome associated protein 29)
- TSNARE1 (t-SNARE domain containing 1)
- SNAP23 (synaptosome associated protein 23)
- GOSR2 (golgi SNAP receptor complex member 2)
